Set: Interbrain
Species: Mus musculus
Database: Enrichr library Allen Brain Atlas
Set type: genes expressed above or below the brain average in a brain structure
Resource: http://www.brain-map.org/

Up-regulated or higher (301):
Srgap1, Zfp804a, Shisal1, Tanc1, Gabra4, Chrna4, Pmvk, Coq8b, Adarb2, Cartpt, Hcrt, Septin10, Mical2, Tspan33, Epha1, Snx29, Cntn4, Isl1, Creg1, Akr1b10, Lypd6, Maob, Rbbp6, Cacna1c, Il9r,
Tmem176b, Far2, CLEC18B, Lcn8, Adgra1, Ctrc, Gabrd, Rab3c, Tpd52l1, Socs6, Zmat4, Zfand6, C9ORF142, Ngb, Crabp1, Osbpl5, Galnt17, Zfp423, Gdpd5, Or6a2, Fhdc1, Oprd1, Gpr4, Flnb, Extl3,
Grm1, Sh3kbp1, Ghrhr, AIM1, Pappa2, Prkcd, Ogg1, Themis, Chrnb2, Adamts15, Ppp4r4, Nid2, Cul7, Rab37, Unc5c, Rreb1, Cbln4, Nkd1, Epo, Vangl1, Enox1, Phactr4, Kitl, Cpne7, Adgrf5,
Lef1, Retreg1, TP63, Sema6a, Gss, Tekt5, Oxt, Lamc3, Ccdc136, Arhgap6, Adamts19, Zfhx3, F2r, Lamp2, Esr1, Ero1b, Pdp1, Marco, Mef2a, Ano1, Ptpn7, C1ORF95, Nup37, Lrrc36, Pde7b,
Mmgt1, Xylt2, L1cam, Apln, Dnaaf19, Esyt3, Cxcl5, Rora, Ramp3, Gbx2, LHFP, Tln2, Mrps28, Eps8l1, Vav3, Oxnad1, Zic1, Snx31, Crb1, Timp3, Cacna1g, Fam20c, Ybey, Nenf, Ptpn3,
Irf8, Opn3, Prkg2, Id4, Raver2, Hydin, Pheta2, Dcakd, Mrgprx2, Postn, Cd8b1, Gbe1, Prkch, Phactr2, Glrx2, Hdc, Rasl11a, Axin2, Pstpip1, Camsap1, Fign, Syt9, Plcb4, Tnnt1, Pkp2,
Tiprl, Fezf1, Kcnj13, Tyrp1, Rrad, Slc5a11, Gpx3, Inpp5a, Itih3, Kcnc2, Vsig8, Hoxd10, KIAA1804, Gpc1, Samd5, Ppp2r5d, Krt18, Nt5dc3, Gal, Agrp, Lrtm2, Il4ra, Gtf2ird1, Tac2, Ptprj,
Wfdc5, Gpr153, Gjd4, Secisbp2l, Mpo, Iyd, Adra2b, Slitrk6, Pmch, Myo1b, Abhd12b, Ccdc134, Slc22a16, Sergef, Lrrtm1, Surf6, Prox1, Irag1, SLCO1B3, Kcna4, Adamts1, Tlr9, Sh3d19, Tmprss3, Trpv4,
Gjc1, Scube2, Dop1a, Avp, Fryl, Ly96, Amotl1, Chst8, Rims3, Ap4m1, Avil, Trpm6, Iqck, Fem1c, Gpr151, Crlf1, Magel2, Th, Iah1, Opn1sw, Il27ra, Nrl, Cacng5, Shc1, Cit,
Odad4, Calcr, St3gal4, Rcn1, Rorb, Gabrq, Tbc1d25, Gpr12, Sash1, Ntng1, Ddah1, Ifnb1, Sptlc2, Rnf180, Clmn, Fabp1, Plekhg1, Plekha7, Galnt5, Cnksr3, Zdhhc22, Nr5a1, Cdk20, Ankrd34c, Gpc3,
Oprm1, Ildr1, Kcnj12, Kprp, Rgs16, Tecta, Dync1li1, Nrip3, C2ORF88, Slc11a1, Cacnb2, Rgs8, Frmpd2, Gdf11, Grid2ip, Adarb1, Tmem41a, Kcnip4, Sema4g, Tafa4, Eml3, Shisa9, Npr1, Inpp4b, Asb4,
C2ORF40, Trit1, Ptpn4, Gpr35, Slc29a1, Hrh3, Bok, SLC35E2B, Rps21, Aqp2, Galr1, Hoxb8, Fah, Gpx1, Cdhr4, Avpi1, Tcf7l2, Lrrc3b, Clvs2, Entrep1, Pcdhb3, Tmem190, Glipr2, Krt8, Il4,
Tlcd4

Down-regulated or lower (300):
Abca6, Abtb2, Adam19, Adam33, Adam9, Adgrg3, Adra1a, Afdn, Agtr1a, AKR1C3, Ankib1, Ankrd28, Ankrd33b, Ap1ar, Apaf1, Aplnr, Arhgap26, Arhgef12, Arl4d, Asah2, Atg16l1, Atp13a3, Aurkc, Bach1, Bcl10,
Bcr, Bdkrb2, Bin3, Bivm, Bltp3a, C12ORF43, C17ORF62, C17ORF96, C2ORF42, Cblc, Cc2d1b, Ccdc66, Ccr6, Cd80, Cdc42bpb, Cdc5l, Cdkn1a, Cdkn2b, Chrna7, Cldn9, Cldnd1, Coil, Col5a1, Crhr1, Crybg3,
Cryzl1, Ahrr, Cyp7a1, Dact2, Dbt, Dhh, Dhrs3, Dip2c, Dnajb14, Dok4, Dok5, Dop1b, Dpep3, E2f3, Eef1akmt1, Ehd2, Eif3k, Elavl1, Eloc, Erap1, Ess2, Erf, Etv3, Etv6, F7,
Fam78b, Fbxo16, Fbxo27, Fbxo46, Fdx1, Fgfrl1, Fpgt, Fstl3, Gab2, Gabpb2, Garin5a, Gcnt2, Glcci1, Gmppa, Gmpr, Golga7b, Greb1l, Gtf2a1, Gtf2h4, Gxylt2, Hccs, Hcn1, Hemk2, Hif1an, Hoxa9,
Hoxb2, Hoxc13, Hoxd8, Hs3st2, Hsd17b11, Hspa14, Htra1, Igf1, Igfbp6, Ihh, Il11ra1, Il20ra, Insm2, Ints7, Irgc, Itpkc, Itsn2, Kcna3, Kcng1, Kcnh7, Kcnt1, Kdm5c, KIAA1462, KIAA1522, Kif21b,
Kpna1, Kyat3, Leprot, Lgals1, Lgr5, Lhx4, Limch1, Lims1, Lipe, Lrrc69, Lyzl6, Mab21l1, Map2k3, Map4k5, Mapre1, Mark1, Mchr1, Melk, Hgf, Mif, Mpz, Mrps6, Msh3, Msh6, Mtf2,
Mtus2, Mucl3, Myb, Myof, Nat9, Ndfip2, Ndst3, Ndufs1, Nfib, Nkiras2, Nudt21, Onecut2, Pcdhac2, Pcdhga1, Pcgf3, Pcna, Pcyt1b, Pdcl, Pde3b, Pde4a, Pdgfb, Pex11b, Pfkfb3, Pfkfb4, Pid1,
Pigp, Pik3r5, Pitpnm3, Pkn1, Pls1, Pole4, Polh, Ppid, Ppp2r2a, Prcp, Prdm2, Prelid3a, Prickle3, Prkca, Prkci, Prkx, Prmt9, Psenen, Psmf1, Ptcd2, Pth1r, Ptk7, Ptpru, Pttg1ip, Pygo2,
Qtman, Rapgef4, Rasgef1c, Rbpj, Rhoq, Rigi, Rnf157, Rnf166, Rnf19b, Rnf222, Rnf4, Rpap1, Rragb, Ryk, S100a10, Selenoi, Sema3a, Serpini1, Setd4, Sfrp1, Sfxn4, Sgpl1, Sh2d1b1, Sh3pxd2a, Sh3rf3,
Shroom2, Siae, Slc12a6, Slc22a5, Slc35a4, Slc38a12, Slc9a5, Smg6, Snx17, Snx5, Soat2, Acat2, Sox5, Spaca3, Sprr1a, Spsb1, Srgap3, Srpra, Srsf11, Ssbp2, Sstr5, St3gal1, Stard5, Stk40, Stx19, Sucnr1,
Syn3, Syt12, Sytl2, Szt2, Tbata, Tbl1x, Tc2n, Terf2ip, Tesk1, Tgif2lx1, Thtpa, Timm17a, Tle3, Tmc1, Tmcc2, Tmem185a, Tmem216, Tmem231, Tmem240, Tmem44, Tnk2, Tomm70a, Top2b, Tpbg, Traf3ip3,
Traf7, Tsc1, Tyro3, Tyw3, Ubxn11, Uggt2, Uimc1, Uncx, Usp25, Utrn, Vax2, Vdr, Wdtc1, Wscd2, Yif1b, Zfp24, Zfp367, Zfp516, Zfp583, Zfp654, Zmat3, ZNF274, Znhit6, Zzef1
